epithelium development
Drosophila melanogaster, Gene Ontology annotations

The process whose specific outcome is the progression of an epithelium over time, from its formation to the mature structure. An epithelium is a tissue that covers the internal or external surfaces of an anatomical structure.

Identifier: GO:0060429
Parent terms: is a tissue development; is a animal gross anatomical part developmental process
Child terms with annotated genes: morphogenesis of an epithelium (336); endothelium development (1); heart rudiment development (1); epithelial cell differentiation (332); embryonic heart tube development (24); renal tubule development (64); epithelium regeneration (5)
Aspect: biological process
Further genes annotated only to more specific terms: 558
Evidence codes: IEA electronic annotation; IGI genetic interaction; IMP mutant phenotype

Genes annotated directly (3):
- corto (corto): involved in, IGI with Abd-B PMID:18667003
- CycG (Cyclin G): involved in, IGI with Abd-B PMID:18667003
- Hakai (hakai): involved in, IMP PMID:19682089

Genes annotated directly: involved in, IEA (9):
- Cdc42 (Cell division cycle 42)
- Delta (delta)
- Mtl (Mig-2-like)
- Rho1 (Rho1)
- RhoBTB (Rho-related BTB domain containing)
- RhoL (Rho-like)
- RhoU (RhoU)
- sli (slit)
- Spt6 (Spt6)
